Organism: Homo sapiens
Source: Enrichr library Rummagene signatures
Set type: gene sets mined from supplementary tables of open-access papers
Resource: https://rummagene.com/

Labelled up (140):
APOC1 APOE AXL B2M BST2 CCL18 CCL2 CCL3 CCL3L1 CCL3L3 CCL4 CCL4L1 CCL4L2 CCL5 CD52 CD63 CD72 CD83 CH25H CST7 CTSB CTSL CTSV CTSZ CXCL10
CXCL13 CXCL16 FAU FGL2 FTH1 GAPDH GNAS GRN IFIT1 IFIT1B IFIT2 IFIT3 IFITM2 IFITM3 IRF7 ISG15 LGALS3BP LPL LY6E MIF MNDA MX1 MX2 NPC2 PARP14
PSME1 PYHIN1 RACK1 RPL10A RPL12 RPL13 RPL13A RPL15 RPL17 RPL18 RPL18A RPL19 RPL21 RPL22 RPL22L1 RPL23 RPL23A RPL24 RPL26 RPL26L1 RPL27 RPL27A RPL28 RPL29 RPL30
RPL31 RPL32 RPL34 RPL35A RPL36 RPL36A RPL37 RPL37A RPL37AP8 RPL38 RPL39 RPL6 RPL7A RPL9 RPLP0 RPLP0P6 RPLP2 RPS10 RPS11 RPS12 RPS13 RPS14 RPS15 RPS15A RPS16
RPS17 RPS18 RPS19 RPS2 RPS20 RPS21 RPS23 RPS24 RPS25 RPS26 RPS26P11 RPS27 RPS27A RPS28 RPS29 RPS5 RPS6 RPS7 RPS8 RPSA RPSA2 RSAD2 RTP4 SDC3 SELENOW
SP100 SPP1 STAT1 STAT2 TAP1 TOR3A TPT1 TPT1P8 TSPO UBA52 USP18 USP41P WDR89 XAF1 ZBP1

Gene list: PMC10121712-41467 2023 37437 MOESM21 ESM.xlsx-IRM injury-Up
Study: PMC10121712
